Organism: Homo sapiens
Source: miEAA, MNDR precursor

microRNAs (545):
hsa-mir-660, hsa-mir-377, hsa-mir-217, hsa-mir-1233-1, hsa-mir-376c, hsa-mir-299, hsa-mir-16-1, hsa-mir-615, hsa-mir-18a, hsa-mir-300, hsa-mir-10a, hsa-mir-495, hsa-mir-605, hsa-mir-200b, hsa-mir-133a-1, hsa-mir-221, hsa-mir-577, hsa-mir-302a, hsa-mir-7-2, hsa-mir-515-2, hsa-mir-542, hsa-mir-608, hsa-mir-373, hsa-mir-511, hsa-let-7c,
hsa-mir-28, hsa-mir-29b-2, hsa-mir-933, hsa-mir-204, hsa-mir-550a-2, hsa-mir-33b, hsa-mir-520f, hsa-mir-1302-1, hsa-mir-433, hsa-mir-450b, hsa-mir-181a-1, hsa-mir-492, hsa-mir-375, hsa-mir-136, hsa-mir-583, hsa-mir-378d-2, hsa-mir-26b, hsa-mir-525, hsa-mir-10b, hsa-mir-383, hsa-mir-208a, hsa-mir-370, hsa-mir-1287, hsa-mir-181a-2, hsa-mir-498,
hsa-mir-200c, hsa-mir-149, hsa-mir-1260a, hsa-mir-592, hsa-mir-328, hsa-mir-451a, hsa-mir-574, hsa-mir-24-2, hsa-mir-766, hsa-mir-938, hsa-mir-372, hsa-mir-378c, hsa-mir-1245a, hsa-mir-514a-2, hsa-mir-521-2, hsa-mir-567, hsa-mir-100, hsa-mir-516b-1, hsa-mir-422a, hsa-mir-1302-8, hsa-mir-144, hsa-mir-92a-1, hsa-mir-616, hsa-mir-491, hsa-mir-202,
hsa-mir-20b, hsa-mir-181d, hsa-mir-711, hsa-mir-130b, hsa-mir-152, hsa-mir-421, hsa-mir-3179-3, hsa-mir-632, hsa-mir-1302-3, hsa-mir-526a-1, hsa-mir-1293, hsa-mir-147a, hsa-mir-1302-7, hsa-mir-569, hsa-mir-449b, hsa-mir-1224, hsa-mir-518b, hsa-mir-518e, hsa-mir-550a-1, hsa-mir-93, hsa-mir-185, hsa-mir-1271, hsa-mir-376a-2, hsa-mir-610, hsa-mir-381,
hsa-mir-330, hsa-mir-211, hsa-mir-23b, hsa-mir-29c, hsa-mir-17, hsa-mir-151b, hsa-mir-760, hsa-mir-1286, hsa-mir-1302-4, hsa-mir-346, hsa-mir-510, hsa-mir-668, hsa-mir-122, hsa-mir-371a, hsa-mir-561, hsa-mir-621, hsa-mir-7-1, hsa-mir-99a, hsa-mir-595, hsa-mir-3196, hsa-mir-384, hsa-mir-550b-1, hsa-mir-503, hsa-mir-302b, hsa-mir-99b,
hsa-mir-15a, hsa-mir-378a, hsa-mir-650, hsa-mir-1249, hsa-mir-596, hsa-mir-26a-1, hsa-mir-194-2, hsa-mir-137, hsa-mir-1915, hsa-mir-1256, hsa-mir-147b, hsa-mir-1-1, hsa-mir-197, hsa-mir-522, hsa-mir-652, hsa-mir-718, hsa-mir-103a-1, hsa-mir-642a, hsa-mir-600, hsa-mir-376a-1, hsa-mir-320b-2, hsa-mir-1471, hsa-mir-142, hsa-mir-640, hsa-mir-671,
hsa-mir-1301, hsa-mir-222, hsa-mir-196a-2, hsa-mir-519b, hsa-mir-338, hsa-mir-431, hsa-mir-515-1, hsa-mir-367, hsa-mir-611, hsa-mir-409, hsa-mir-27b, hsa-mir-181c, hsa-mir-450a-1, hsa-mir-196a-1, hsa-mir-9-3, hsa-mir-545, hsa-mir-1273c, hsa-mir-614, hsa-mir-1302-5, hsa-mir-514a-3, hsa-mir-148a, hsa-mir-512-2, hsa-mir-218-1, hsa-mir-3130-2, hsa-mir-490,
hsa-mir-365b, hsa-mir-519c, hsa-mir-335, hsa-mir-765, hsa-mir-378e, hsa-mir-1322, hsa-mir-500a, hsa-mir-20a, hsa-mir-429, hsa-mir-557, hsa-mir-520c, hsa-mir-548a-1, hsa-mir-517a, hsa-mir-135a-2, hsa-mir-516b-2, hsa-mir-3940, hsa-mir-575, hsa-let-7i, hsa-mir-378h, hsa-mir-508, hsa-mir-548d-2, hsa-mir-624, hsa-mir-3179-1, hsa-mir-659, hsa-mir-138-1,
hsa-mir-744, hsa-mir-518c, hsa-mir-374a, hsa-mir-141, hsa-mir-105-2, hsa-mir-186, hsa-mir-410, hsa-mir-504, hsa-mir-320d-2, hsa-mir-191, hsa-mir-26a-2, hsa-mir-767, hsa-mir-326, hsa-mir-199b, hsa-mir-571, hsa-mir-520d, hsa-mir-655, hsa-mir-1323, hsa-mir-2110, hsa-mir-589, hsa-mir-382, hsa-mir-513a-2, hsa-mir-192, hsa-mir-124-3, hsa-mir-369,
hsa-mir-3163, hsa-mir-1245b, hsa-mir-505, hsa-mir-552, hsa-mir-150, hsa-mir-450a-2, hsa-mir-3130-1, hsa-mir-342, hsa-mir-647, hsa-mir-448, hsa-mir-942, hsa-mir-320c-2, hsa-mir-190a, hsa-mir-509-1, hsa-mir-128-2, hsa-mir-1299, hsa-mir-411, hsa-mir-130a, hsa-mir-19b-2, hsa-mir-603, hsa-mir-378b, hsa-mir-25, hsa-mir-19b-1, hsa-mir-106a, hsa-let-7e,
hsa-mir-499b, hsa-mir-662, hsa-mir-374b, hsa-mir-497, hsa-mir-128-1, hsa-mir-30c-2, hsa-mir-517c, hsa-mir-1258, hsa-let-7g, hsa-mir-105-1, hsa-mir-339, hsa-mir-1469, hsa-mir-637, hsa-mir-617, hsa-mir-378d-1, hsa-mir-107, hsa-mir-598, hsa-mir-92b, hsa-mir-340, hsa-mir-205, hsa-mir-449c, hsa-mir-215, hsa-mir-548b, hsa-mir-125b-2, hsa-mir-16-2,
hsa-mir-151a, hsa-mir-941-3, hsa-mir-148b, hsa-mir-657, hsa-mir-124-1, hsa-mir-4306, hsa-mir-520b, hsa-mir-134, hsa-mir-9-1, hsa-mir-455, hsa-mir-133a-2, hsa-mir-345, hsa-mir-648, hsa-mir-572, hsa-mir-646, hsa-mir-2355, hsa-mir-602, hsa-mir-145, hsa-mir-941-1, hsa-mir-641, hsa-mir-675, hsa-mir-198, hsa-mir-103a-2, hsa-mir-378g, hsa-mir-21,
hsa-mir-502, hsa-mir-487a, hsa-mir-30c-1, hsa-mir-196b, hsa-mir-193b, hsa-mir-1228, hsa-mir-627, hsa-mir-663b, hsa-mir-935, hsa-mir-320a, hsa-mir-548d-1, hsa-mir-1290, hsa-mir-527, hsa-mir-18b, hsa-mir-208b, hsa-mir-190b, hsa-mir-1285-1, hsa-mir-1181, hsa-mir-34b, hsa-mir-376b, hsa-mir-612, hsa-mir-1236, hsa-let-7a-2, hsa-mir-493, hsa-mir-582,
hsa-mir-630, hsa-mir-98, hsa-mir-516a-2, hsa-mir-129-2, hsa-mir-92a-2, hsa-mir-484, hsa-mir-361, hsa-mir-591, hsa-mir-320e, hsa-mir-2861, hsa-mir-654, hsa-mir-625, hsa-mir-514a-1, hsa-mir-501, hsa-mir-210, hsa-mir-95, hsa-mir-523, hsa-mir-1247, hsa-mir-500b, hsa-mir-29a, hsa-mir-550b-2, hsa-mir-524, hsa-mir-516a-1, hsa-mir-34a, hsa-mir-378i,
hsa-mir-188, hsa-mir-19a, hsa-mir-518a-1, hsa-mir-658, hsa-mir-661, hsa-mir-944, hsa-mir-325, hsa-mir-1179, hsa-mir-1303, hsa-mir-323a, hsa-mir-195, hsa-mir-9-2, hsa-mir-507, hsa-let-7a-3, hsa-mir-302c, hsa-mir-362, hsa-mir-642b, hsa-mir-324, hsa-mir-544b, hsa-mir-331, hsa-mir-551a, hsa-mir-135a-1, hsa-mir-769, hsa-mir-539, hsa-mir-636,
hsa-mir-106b, hsa-mir-518f, hsa-mir-125b-1, hsa-mir-30e, hsa-mir-1302-6, hsa-mir-378f, hsa-mir-532, hsa-mir-187, hsa-mir-363, hsa-mir-520a, hsa-mir-30d, hsa-mir-452, hsa-mir-301a, hsa-mir-601, hsa-mir-1183, hsa-mir-146b, hsa-mir-513a-1, hsa-mir-941-4, hsa-mir-425, hsa-mir-483, hsa-mir-124-2, hsa-mir-153-1, hsa-mir-129-1, hsa-mir-29b-1, hsa-mir-1285-2,
hsa-mir-489, hsa-mir-329-1, hsa-mir-223, hsa-mir-31, hsa-mir-922, hsa-mir-103b-2, hsa-mir-520h, hsa-mir-302d, hsa-mir-619, hsa-mir-224, hsa-mir-520e, hsa-mir-638, hsa-mir-212, hsa-mir-509-2, hsa-mir-24-1, hsa-mir-126, hsa-mir-570, hsa-mir-521-1, hsa-mir-513b, hsa-mir-182, hsa-mir-1234, hsa-mir-1202, hsa-mir-548c, hsa-mir-181b-1, hsa-mir-518a-2,
hsa-mir-1302-2, hsa-mir-1297, hsa-mir-1275, hsa-mir-629, hsa-mir-320d-1, hsa-mir-584, hsa-mir-146a, hsa-mir-320b-1, hsa-mir-526a-2, hsa-mir-296, hsa-mir-1266, hsa-mir-7-3, hsa-mir-3151, hsa-mir-199a-2, hsa-mir-1233-2, hsa-mir-1231, hsa-mir-519a-2, hsa-mir-519a-1, hsa-mir-379, hsa-mir-449a, hsa-mir-154, hsa-mir-512-1, hsa-mir-143, hsa-mir-194-1, hsa-mir-329-2,
hsa-let-7d, hsa-mir-127, hsa-mir-520g, hsa-mir-216a, hsa-mir-3148, hsa-mir-30a, hsa-mir-1827, hsa-let-7f-2, hsa-mir-526b, hsa-mir-509-3, hsa-mir-153-2, hsa-mir-599, hsa-mir-485, hsa-mir-298, hsa-mir-27a, hsa-mir-320c-1, hsa-mir-32, hsa-mir-22, hsa-mir-101-1, hsa-mir-1909, hsa-mir-140, hsa-mir-200a, hsa-mir-183, hsa-mir-1305, hsa-mir-3179-2,
hsa-mir-873, hsa-mir-199a-1, hsa-mir-513c, hsa-mir-885, hsa-mir-1227, hsa-mir-548a-3, hsa-mir-1-2, hsa-mir-451b, hsa-mir-1246, hsa-mir-1229, hsa-mir-454, hsa-mir-519d, hsa-mir-184, hsa-let-7b, hsa-mir-218-2, hsa-mir-1207, hsa-mir-3186, hsa-mir-506, hsa-mir-193a, hsa-mir-424, hsa-mir-155, hsa-mir-758, hsa-mir-423, hsa-mir-103b-1, hsa-mir-487b,
hsa-mir-132, hsa-mir-96, hsa-mir-432, hsa-mir-708, hsa-mir-302e, hsa-mir-635, hsa-mir-139, hsa-mir-34c, hsa-mir-1180, hsa-mir-564, hsa-mir-488, hsa-let-7a-1, hsa-mir-590, hsa-mir-181b-2, hsa-mir-874, hsa-mir-30b, hsa-mir-216b, hsa-mir-337, hsa-mir-593, hsa-mir-15b, hsa-mir-214, hsa-mir-135b, hsa-mir-23a, hsa-mir-622, hsa-mir-628,
hsa-mir-544a, hsa-mir-206, hsa-mir-548a-2, hsa-mir-663a, hsa-mir-499a, hsa-mir-323b, hsa-mir-519e, hsa-mir-4257, hsa-let-7f-1, hsa-mir-1296, hsa-mir-138-2, hsa-mir-297, hsa-mir-33a, hsa-mir-633, hsa-mir-494, hsa-mir-301b, hsa-mir-550a-3, hsa-mir-101-2, hsa-mir-302f, hsa-mir-125a

microRNA set: Polycystic kidney diseases
